Organism: Mus musculus
Source: miEAA, GO Annotations indirect mature

microRNAs (46):
mmu-let-7e-5p mmu-miR-1195 mmu-miR-1199-5p mmu-miR-124-3p mmu-miR-139-5p mmu-miR-150-5p mmu-miR-182-5p mmu-miR-188-3p mmu-miR-1b-5p mmu-miR-203-3p mmu-miR-24-3p mmu-miR-26a-5p mmu-miR-27a-3p mmu-miR-291b-3p mmu-miR-297b-3p mmu-miR-3057-3p mmu-miR-3082-5p mmu-miR-3089-5p mmu-miR-3097-5p mmu-miR-324-3p mmu-miR-3473c mmu-miR-363-5p mmu-miR-425-5p mmu-miR-466a-3p mmu-miR-466b-3p
mmu-miR-466c-3p mmu-miR-466d-3p mmu-miR-466e-3p mmu-miR-466f-3p mmu-miR-466l-3p mmu-miR-466m-3p mmu-miR-466n-3p mmu-miR-466o-3p mmu-miR-466p-3p mmu-miR-467g mmu-miR-5135 mmu-miR-541-5p mmu-miR-665-3p mmu-miR-669f-3p mmu-miR-669m-3p mmu-miR-759 mmu-miR-804 mmu-miR-876-5p mmu-miR-883a-3p mmu-miR-883b-3p mmu-miR-9-5p

microRNA set: nucleotide-binding oligomerization domain containing 2 signaling pathway (GO:0070431)
